# innate immune response in mucosa

Organism: Gallus gallus
Source: Gene Ontology annotations
Aspect: biological process
Evidence codes: IBA biological aspect of ancestor; IEA electronic annotation

Any process of the innate immune response that takes place in the mucosal tissues.

Genes annotated directly (3):
- A0A8V1A6N8: involved in, IEA
- APOA4 (apolipoprotein A4): involved in, IEA
- TF (transferrin (ovotransferrin)): involved in, IEA

Genes annotated directly: involved in, IBA (9):
AvBD10, AvBD11, AvBD13, AvBD14, H2B-I, H2B-VII, H2BC35, H2BC38, HIST1H2B5L

Identifier: GO:0002227
Parent terms: is a mucosal immune response; is a innate immune response
